Gene class: Skin - Mitotic cells (Skin) (cell type enriched in tissue)
Species: Homo sapiens
Database: Human Protein Atlas

Genes (195):
ASPM, TONSL, EXO1, CEP55, DEPDC1B, UBE2T, KIF15, KIF18B, RFWD3, FANCB, HJURP, FBXO5, SKA2, MRPL30, CDCA5, PBK, ATAD2, BRCA2, LDAH, CENPI, OSBPL11, UHRF1, OXCT1, SKA3, CENPW,
CDK1, FOXM1, ARID1A, HROB, TRIP13, PCLAF, MSH3, ARHGAP11A, BUB1, SGO1, ASF1B, CENPE, KIF14, CDC25C, MSH2, NCAPH, PRIM1, KIF23, NCAPG, NCAPD2, AURKB, CHEK1, PIF1, ERMP1, MCM10,
SGO2, PIMREG, SPAG5, CDT1, LIN9, KIF4A, PLK1, POC1A, HYLS1, KIF20A, PDZD11, CAND1, PCDH7, GINS1, PSRC1, GTSE1, DEPDC1, BLM, E2F8, BIRC5, TROAP, CIT, RDM1, CCNA2, ERCC6L,
NDC80, E2F7, TM7SF3, METAP1, FANCI, RMI1, KIF2C, RAD51, MYBL2, TIMELESS, IQGAP3, TYMS, TDP1, PARG, RRM2, KIF18A, INTS7, ESCO2, PLK4, BRIP1, CENPN, POLQ, RBBP8, CENPA, FAM111B,
CENPF, WDHD1, ORC1, HASPIN, MCM2, SKA1, RAD54L, LCLAT1, ATP2C1, CDC6, KIFC1, SPC24, NUSAP1, MKI67, AURKA, ZNF492, KNL1, ARHGAP11B, ECT2, POLA1, NEIL3, UBE2C, CENPH, RIBC2, NT5DC4,
CLSPN, RAD51AP1, CLCA2, NCAPG2, ORC6, KIF24, H2AX, ZWINT, DTL, PRR11, CDCA8, TACC3, FANCA, CDCA3, PKMYT1, DDIAS, WDR76, CKAP2L, LMNB1, CDC20, H2AZ1, BRCA1, CKS2, ANLN, CCNB2,
GPSM2, GTF2A1, SPC25, SMC2, ZNF367, STIL, MELK, PRC1, OIP5, TCF19, HMMR, PCNA, GINS2, TFDP1, NEK2, DLGAP5, CDCA7, TOP2A, MIS18A, NUF2, PTTG1, SAE1, TTK, TOM1L1, MAD2L1,
BUB1B, TMEM68, MFSD11, CDKN3, CHEK2, RRM1, CKAP5, CCNB1, KIF20B, MTFR2, KIF11, RACGAP1, CDCA2, TPX2, TK1, MED20, PARPBP, SMC4, CKAP2, CDC45
